Organism: Homo sapiens
Source: miEAA, NPInter precursor

microRNAs (4):
hsa-mir-107, hsa-mir-181c, hsa-mir-181d, hsa-mir-6838

microRNA set: AP000304.2
